microRNA set: regulation of centromere complex assembly (GO:0090230)
Species: Homo sapiens
Database: miEAA, GO Annotations indirect mature

microRNAs (45):
- hsa-miR-215-5p
- hsa-miR-26b-5p
- hsa-miR-212-3p
- hsa-miR-106b-5p
- hsa-miR-494-3p
- hsa-miR-149-5p
- hsa-miR-23b-3p
- hsa-miR-675-5p
- hsa-miR-5089-5p
- hsa-miR-100-5p
- hsa-miR-93-5p
- hsa-miR-6852-3p
- hsa-miR-6513-5p
- hsa-miR-26a-5p
- hsa-miR-99a-5p
- hsa-miR-335-5p
- hsa-miR-1178-5p
- hsa-miR-3614-5p
- hsa-miR-892a
- hsa-miR-141-3p
- hsa-miR-4693-5p
- hsa-miR-192-5p
- hsa-miR-519a-3p
- hsa-miR-3909
- hsa-miR-1182
- hsa-miR-3152-3p
- hsa-miR-6728-5p
- hsa-miR-590-5p
- hsa-miR-450b-3p
- hsa-miR-17-5p
- hsa-miR-130b-3p
- hsa-miR-519c-3p
- hsa-miR-1258
- hsa-miR-519d-3p
- hsa-miR-519b-3p
- hsa-miR-4325
- hsa-miR-106a-5p
- hsa-miR-4318
- hsa-miR-221-3p
- hsa-miR-526b-3p
- hsa-miR-20b-5p
- hsa-miR-132-3p
- hsa-miR-21-5p
- hsa-miR-769-3p
- hsa-miR-20a-5p
